neuropeptide activity
Homo sapiens, Harmonizome dataset GO Molecular Function Annotations 2023

Link: http://amigo.geneontology.org/amigo/term/GO:0160041
Set type: molecular function
Association: gene-molecular function associations from curated gene annotations
Measurement: association by literature curation

Genes (27):
CCK, CALCB, ADCYAP1, CRH, NPY, AVP, PYY3, VIP, GAL, HCRT, ASIP, PENK, GHRH, OXT, QRFP, PPY, NPFF, PNOC, PRLH, UCN, NMB, GRP, PYY, CORT, SPX,
AGRP, NPPA
